# response to metformin

Organism: Bos taurus
Source: Gene Ontology annotations
Aspect: biological process
Evidence codes: IEA electronic annotation

Any process that results in a change in state or activity of a cell or an organism (in terms of movement, secretion, enzyme production, gene expression, etc.) as a result of a metformin stimulus.

Genes annotated directly (2):
- GFRAL (GDNF family receptor alpha like): involved in, IEA
- GDF15 (growth differentiation factor 15): involved in, IEA

Identifier: GO:1901558
Parent terms: is a response to nitrogen compound
